Metabolism: carbohydrate
Caenorhabditis elegans, WormCat

Genes (83):
aagr-1 aagr-2 aagr-3 aagr-4 agl-1 algn-1 algn-10 algn-11 algn-2 algn-7 aman-2 bgal-1 bgal-2 C01B4.6 C03A7.13 C05C8.7 C13B9.2 C26D10.4 C36A4.4 C50B6.7 C54E4.5 C56G3.2 cest-2.2 ctsa-1.2 D1005.2
dhs-21 dolk-1 dpm-1 eng-1 F52B11.2 F59B2.3 fum-1 gale-1 gana-1 glf-1 gob-1 gsy-1 gyg-1 gyg-2 hex-1 hex-2 hex-3 hex-4 hex-5 K03H1.13 K09E4.4 klo-1 klo-2 lge-1 mcp-1
mogs-1 nstp-2 pgm-3 piga-1 pygl-1 R03E9.2 R04B5.5 R04B5.6 R08D7.7 shpk-1 sqv-1 sqv-4 T01G1.4 T04A8.7 T10B10.8 tag-96 tps-1 tps-2 tre-1 tre-2 tre-3 tre-4 tre-5 W06B4.1 W06B4.2
Y116A8C.25 Y19D10A.16 Y39G8B.1 Y39G8B.2 Y51H4A.25 ZC443.1 ZK1058.3 ZK632.4
